Organism: Mus musculus
Source: Enrichr library MGI Mammalian Phenotype 2017
Set type: genes associated with a phenotype

Genes (24):
Arhgap35 Cdk5 Dlx1 Dlx2 Egr2 Erbb4 Eya1 Gdf15 Grb2 Hoxa1 Hoxa2 Hoxb1 Hoxb2 Tbx1 Myh10 Neurog2 Nrp1 Otulin Phox2a Plxna4 Six1 Slc5a3 Tbce Tfap2a

Set: MP:0001071 abnormal facial nerve morphology
